# Notch signaling involved in heart development

Organism: Homo sapiens
Source: miEAA, miRPathDB GO Biological process mature

microRNAs (23):
hsa-miR-128-3p, hsa-miR-146a-5p, hsa-miR-181a-5p, hsa-miR-182-5p, hsa-miR-199a-5p, hsa-miR-200c-3p, hsa-miR-204-5p, hsa-miR-214-3p, hsa-miR-27b-3p, hsa-miR-296-5p, hsa-miR-30b-5p, hsa-miR-30c-5p, hsa-miR-34a-5p, hsa-miR-34c-5p, hsa-miR-410-3p, hsa-miR-424-5p, hsa-miR-4693-5p, hsa-miR-497-5p, hsa-miR-5701, hsa-miR-6838-5p, hsa-miR-9-3p, hsa-miR-9-5p, hsa-miR-96-5p
